L-tryptophan metabolic process
Homo sapiens, Harmonizome dataset GO Biological Process Annotations 2025

Link: http://amigo.geneontology.org/amigo/term/GO:0006568
Set type: biological process
Association: gene-biological process associations from curated gene annotations
Measurement: association by literature curation

Genes (8):
- ACMSD (aminocarboxymuconate semialdehyde decarboxylase)
- ATP7A (ATPase copper transporting alpha)
- HAAO (3-hydroxyanthranilate 3,4-dioxygenase)
- IDO1 (indoleamine 2,3-dioxygenase 1)
- IDO2 (indoleamine 2,3-dioxygenase 2)
- IL4I1 (interleukin 4 induced 1)
- KMO (kynurenine 3-monooxygenase)
- KYNU (kynureninase)
